GO term: intermediate-density lipoprotein particle
Species: Mus musculus
Database: Gene Ontology annotations
Description: A triglyceride-rich lipoprotein particle that typically contains APOB100, APOE and APOCs and has a density of 1.006-1.019 g/ml and a diameter of between 25-30 nm. IDL particles are found in blood and are formed by the delipidation of very-low-density lipoprotein particles (VLDL). IDL particles are removed from blood by the liver, following binding to the APOE receptor, or are converted to low-density lipoprotein (LDL).
Identifier: GO:0034363
Synonyms: IDL complex; IDL particle; intermediate-density lipoprotein complex
Parent terms: is a triglyceride-rich plasma lipoprotein particle
Aspect: cellular component
Evidence codes: IBA biological aspect of ancestor; IEA electronic annotation; ISO sequence orthology; ISS sequence or structural similarity

Genes annotated directly (6):
- Apoe (apolipoprotein E): part of, ISS; ISO; IEA
- Apob (apolipoprotein B): part of, IEA; ISO
- App (amyloid beta precursor protein): part of, ISO
- Apoc2 (apolipoprotein C2): part of, IBA; IEA; ISO
- Apoa1 (apolipoprotein A-I): part of, ISO
- Apoc3 (apolipoprotein C-III): part of, IBA; ISO
